Organism: Homo sapiens
Source: Harmonizome dataset Reactome Pathways 2024
Set type: pathway
Association: protein-pathway associations from curated pathways
Measurement: association by literature curation

Genes (45):
PSMB7, PSMA3, HES7, PSMD6, PSMC2, PSMD7, PSMC1, PSMA6, PSMD13, PSMD8, PSMC4, PSMD11, PSMA5, NOTCH1, PSMD12, PSMB2, PSMB3, MSGN1, RBPJ, PSMA4, PSMC5, PSMA2, PSMA1, PSMD14, PSMB4,
PSMA7, CTNNB1, PSMD1, PSMB1, SEM1, LEF1, PSMC6, DLL1, DLL3, RIPPLY2, PSMD3, PSMD2, LFNG, PSMC3, ADRM1, MESP2, PSMB6, EPHA4, PSMB5, TBX6

Gene set: Somitogenesis
The formation of mesodermal clusters that are arranged segmentally along the anterior posterior axis of an embryo. (Gene Ontology, GO_0001756)
Link: https://reactome.org/PathwayBrowser/#/R-HSA-9824272
